Organism: Mus musculus
Source: Gene Ontology annotations
Aspect: molecular function
Evidence codes: IBA biological aspect of ancestor; IEA electronic annotation; IMP mutant phenotype; ISO sequence orthology

Genes annotated directly (2):
- Gad1: enables, IMP PMID:9177246; IEA; IBA; ISO
- Gad2: enables, IEA; IBA; ISO

GO term: glutamate decarboxylase activity
Catalysis of the reaction: L-glutamate = 4-aminobutanoate + CO2.
Identifier: GO:0004351
Parent terms: is a carboxy-lyase activity
